# Human poliovirus 3 VP1

Organism: Homo sapiens
Source: Enrichr library Virus-Host PPI P-HIPSTer 2020
Set type: human proteins that interact, or are predicted to interact, with a virus or viral protein
Resource: http://phipster.org/

Genes (27):
ARHGEF4, ATP1B1, SFN, ICAM1, NPM1, YWHAQ, GRB2, YWHAB, SRC, PVR, YWHAZ, STAT3, BAG3, FASLG, FN1, LILRB1, YWHAH, YWHAG, CD8A, KIR3DS1, SRPK2, CD55, YWHAE, VCAM1, STAT1,
EP300, CSNK2A1
